Organism: Rattus norvegicus
Source: miEAA, GO Annotations indirect mature

microRNAs (2):
rno-miR-7a-5p, rno-miR-7b

microRNA set: positive regulation of mitochondrial depolarization (GO:0051901)
